MyD88-independent toll-like receptor signaling pathway
Sus scrofa, Gene Ontology annotations

A toll-like receptor signaling pathway not relying on the MyD88 adaptor molecule. Toll-like receptors directly bind pattern motifs from a variety of microbial sources to initiate innate an immune response.

Identifier: GO:0002756
Synonyms: MyD88-independent TLR signaling pathway; MyD88-independent toll-like receptor signalling pathway
Parent terms: is a toll-like receptor signaling pathway
Child terms with annotated genes: TRIF-dependent toll-like receptor signaling pathway (6); TRAM-dependent toll-like receptor signaling pathway (2)
Aspect: biological process
Evidence codes: IEA electronic annotation

Genes annotated directly (1):
- TNIP3 (TNFAIP3 interacting protein 3): involved in, IEA

Further genes annotated to more specific terms (8):
- CD274 (CD274 molecule)
- IRF3 (interferon regulatory factor 3)
- PRKCE (protein kinase C epsilon)
- RAB11FIP2 (RAB11 family interacting protein 2)
- TICAM1 (TIR domain containing adaptor molecule 1)
- TICAM2 (TIR domain containing adaptor molecule 2)
- TLR4 (toll like receptor 4)
- TLR6 (toll like receptor 6)
